hyper-IgE recurrent infection syndrome 4, autosomal recessive
Homo sapiens, GenCC gene-disease validity submissions

Identifier: MONDO:0032796

Genes (1):
- IL6ST (interleukin 6 cytokine family signal transducer): strong (autosomal recessive, Labcorp Genetics (formerly Invitae)) PMID:8552649 PMID:28747427; strong (autosomal recessive, PanelApp Australia) PMID:12370259 PMID:16041381
